Organism: Homo sapiens
Source: Enrichr library Rare Diseases AutoRIF ARCHS4 Predictions
Set type: genes associated with a disease
Resource: https://amp.pharm.mssm.edu/geneshot/

Genes (200):
AARS1, ABL1, ACACA, ACIN1, ACLY, ACSS2, ACTN4, ADIPOR2, ANAPC2, ANKRD52, AP3D1, ARHGAP35, ATAD3A, ATXN2L, BAG6, BLTP2, CABIN1, CAD, CALR, CARM1, CCAR2, CDC42BPB, CHD4, CHERP, CHTF18,
CLTC, CLUH, CNOT1, CNOT3, CPSF1, DAG1, DCAF15, DDB1, DDX11, DDX54, DHCR7, DHX37, DHX38, DHX9, DIDO1, DLST, DNM2, DYNC1H1, EEF2, EIF3B, EIF3C, EIF4G1, EPN1, ERF, ESPL1,
FASN, FBXL19, FLII, FLNA, FOXL2, FOXM1, FUS, GAK, GANAB, GATAD2A, GBF1, GCN1, GTF3C1, HCFC1, HDGF, HDLBP, HEATR1, HERC2, HIRA, HMGXB3, HNRNPL, HNRNPU, HNRNPUL1, HTT, HUWE1,
HYOU1, ICMT, ILF3, INCENP, INHBB, INPPL1, INTS1, IPO7, IRAK1, KDM5C, KHSRP, KIFC1, KPNB1, LARP1, LMNB1, LMNB2, LONP1, LRP5, LRPPRC, LRRC59, LSS, MAZ, MCM2, MCM3AP, MCM4,
MDN1, MINK1, MKI67, MLEC, MOGS, MTA2, MTOR, MYBBP1A, NACC1, NCAPD2, NCAPD3, NCOR2, NOC2L, NOL6, NOP9, NPLOC4, NSD2, NUP153, NUP188, NUP205, NUP210, PCNX3, PDCD11, PES1, PFAS,
PHRF1, PIEZO1, PKD1P1, PKM, PLCB3, POLD1, POLR1A, POLR2A, POM121, PPP6R1, PRKCSH, PRKDC, PRPF19, PRPF8, PRR12, PRRC2A, PRRC2B, PSMD3, PTBP1, PTPN11, RAD23B, RANGAP1, RAVER1, RCC2, RNF40,
RPTOR, RRP1B, RTEL1, SBF1, SCAF1, SCRIB, SEC16A, SEC24C, SEC61A1, SENP3, SF3B3, SLC1A5, SLC39A7, SLC4A2, SLC7A1, SMARCD1, SMARCD2, SMG5, SMPD4, SND1, SNRNP200, SRCAP, SREBF1, SREBF2, SRRM2,
SSRP1, STRN4, SUPT5H, SUPT6H, SYMPK, TAF15, TAOK2, THOP1, TKT, TONSL, TRAF7, TRIM28, TRRAP, TSSK5P, U2AF2, UBA1, UBE3C, UBR4, UPF1, URB1, VARS1, WDR5, XAB2, ZC3H7B, ZDHHC5

Gene list: Boucher Neuhauser syndrome
